Organism: Rattus norvegicus
Source: Rat Genome Database disease ontology annotations
Evidence codes: ISO sequence orthology; ISS sequence or structural similarity

Genes annotated directly (7):
- Fyn (FYN proto-oncogene, Src family tyrosine kinase): ISS from MouseDO
- Fgf10 (fibroblast growth factor 10): ISO PMID:24582960
- Pten (phosphatase and tensin homolog): ameliorates, ISO PMID:24582960
- Knstrn (kinetochore-localized astrin/SPAG5 binding protein): ISO PMID:25194279; ISO PMID:30972880
- Ctcf (CCCTC-binding factor): ISO PMID:27974201
- Fat1 (FAT atypical cadherin 1): disease progression, ISO PMID:33328637
- Ddx5 (DEAD-box helicase 5): ISO PMID:22548649

Further genes annotated to more specific terms (5):
Nlrp1a, Notch1, Notch2, Pik3ca, Tgfbr1

Disease: skin squamous cell carcinoma
A skin carcinoma that has material basis in squamous cells.
Identifier: DOID:3151
Synonyms: cutaneous squamous cell carcinoma; epidermoid skin carcinoma; spinous cell carcinoma; squamous cell carcinoma of skin
Parent terms: is a squamous cell carcinoma; is a skin carcinoma
Child terms with annotated genes: keratoacanthoma (5)
